Migratory dendritic cell, Bronchoalveolar lavage
Homo sapiens, CellMarker 2.0

Papers: Circuits between infected macrophages and T cells in SARS-CoV-2 pneumonia. Nature 2021 (PMID 33429418)
Tissue: Bronchoalveolar lavage
Condition: normal

Marker genes (1):
- CCR7 (C-C motif chemokine receptor 7): experiment (PMID 33429418)
